positive regulation of L-glutamate import across plasma membrane
Mus musculus, Gene Ontology annotations

Any process that activates or increases the frequency, rate or extent of L-glutamate import into a cell.

Identifier: GO:0002038
Synonyms: up regulation of L-glutamate import; up-regulation of L-glutamate import; up-regulation of L-glutamate transport; upregulation of L-glutamate import
Parent terms: is a regulation of L-glutamate import across plasma membrane; is a positive regulation of organic acid transport; is a positive regulation of transmembrane transport; is a positive regulation of amino acid transport
Regulates: positively regulates L-glutamate import across plasma membrane
Child terms with annotated genes: positive regulation of glutamate uptake involved in transmission of nerve impulse (2)
Aspect: biological process
Evidence codes: IDA direct assay; IMP mutant phenotype; ISO sequence orthology

Genes annotated directly (3):
- Psen1 (presenilin 1): acts upstream of or within, IMP PMID:15009636
- Arhgef11 (Rho guanine nucleotide exchange factor 11): involved in, ISO
- Arl6ip1 (ADP-ribosylation factor-like 6 interacting protein 1): involved in, IDA PMID:18684713

Further genes annotated to more specific terms (2):
- Slc17a8 (solute carrier family 17 (sodium-dependent inorganic phosphate cotransporter), member 8)
- Itgb1 (integrin beta 1 (fibronectin receptor beta))
